# positive regulation of phosphatidylinositol biosynthetic process

Organism: Bos taurus
Source: Gene Ontology annotations
Aspect: biological process
Evidence codes: IEA electronic annotation

Any process that increases the frequency, rate or extent of the chemical reactions and pathways resulting in the formation of phosphatidylinositol.

Genes annotated directly (2):
- HTR2B (5-hydroxytryptamine receptor 2B): involved in, IEA
- HTR2A (5-hydroxytryptamine receptor 2A): involved in, IEA

Identifier: GO:0010513
Parent terms: is a regulation of phosphatidylinositol biosynthetic process; is a positive regulation of phospholipid biosynthetic process
Regulates: positively regulates phosphatidylinositol biosynthetic process
